# 6-Morpholin-4-Yl-9h-Purine

Organism: Homo sapiens
Source: DSigDB
Evidence: PubChem bioassay activity

Targets (2):
- PLK1 (polo like kinase 1)
- ROCK2 (Rho associated coiled-coil containing protein kinase 2)
